Relations of Homo sapiens FAM83G in curated interaction databases, through Pathway Commons

FAM83G interacts with COPS6 (BioGRID) [PMID 35831314]; CRBN (BioGRID) [PMID 24292625]; CSNK1A1 (IntAct/BioGRID) [PMID 23455922, 28514442, 29789297, 32707033, 33361334, 33961781 and 1 more]; CSNK1A1L (IntAct/BioGRID) [PMID 29789297, 33961781]; CSNK1D (IntAct) [PMID 29789297]; CSNK1E (IntAct) [PMID 29789297]; EGFR (BioGRID) [PMID 35384245]; EPB41L2 (BioGRID) [PMID 33961781]; MOV10 (BioGRID) [PMID 22658674]; NIN (BioGRID) [PMID 28718761]; NXF1 (BioGRID) [PMID 22658674]; SFN (IntAct/BioGRID) [PMID 36931259]; SH3KBP1 (BioGRID) [PMID 19531213]; SMAD1 (IntAct) [PMID 29789297]; SMAD2 (IntAct/BioGRID) [PMID 18729074]; SMAD3 (IntAct/BioGRID) [PMID 18729074]; VAPA (IntAct/BioGRID) [PMID 28514442, 33961781, 35271311]; VAPB (IntAct/BioGRID) [PMID 26186194, 28514442, 33961781, 35271311]; VIM (BioGRID) [PMID 34079125]; VIRMA (BioGRID) [PMID 29507755]; YWHAB (IntAct/BioGRID) [PMID 28514442, 33961781, 35271311]; YWHAE (BioGRID) [PMID 35271311]; YWHAG (IntAct/BioGRID) [PMID 28514442, 33961781, 36931259]; YWHAH (IntAct/BioGRID) [PMID 26496610, 28514442, 33961781, 36931259]; YWHAQ (IntAct/BioGRID) [PMID 17353931].
FAM83G interacts with YWHAZ (BioGRID) [PMID 35271311]; ZRANB1 (BioGRID) [PMID 35944360].